Organism: Caenorhabditis elegans
Source: WormEnrichr library Coexpression Predicted GO Biological Process 2018
Set type: genes predicted for the term from their co-expression with genes already linked to it

Genes (64):
- mtg-1 (CP-type G domain-containing protein;Mitochondrial GTPase 1)
- mex-6 (Zinc finger protein mex-6)
- fipp-1 (Pre-mRNA polyadenylation factor Fip1 domain-containing protein)
- exo-1 (Exonuclease 1)
- spsb-2 (SPRY domain-containing SOCS box protein 1)
- Y48E1C.2 (carnosine N-methyltransferase)
- mes-4 (Histone-lysine N-methyltransferase mes-4)
- wapl-1 (WAPL domain-containing protein;Wings apart-like protein homolog 1)
- zipt-11 (Zinc transporter ZIP11)
- mel-26 (Protein maternal effect lethal 26;Protein roadkill)
- mcrs-1 (FHA domain-containing protein)
- dvc-1 (DNA-dependent metalloprotease dvc-1)
- unc-59 (Septin)
- dscc-1 (Sister chromatid cohesion protein DCC1)
- sws-1 (SWIM-type domain-containing protein)
- pak-2 (Serine/threonine-protein kinase pak-2)
- cpna-3 (VWFA domain-containing protein)
- tdpo-1 (Tyrosyl-DNA phosphodiesterase 1;UBC core domain-containing protein;putative tyrosyl-DNA phosphodiesterase)
- nyn-2 (Zc3h12a-like Ribonuclease NYN domain-containing protein)
- leo-1 (RNA polymerase-associated protein LEO1)
- gna-2 (glucosamine-phosphate N-acetyltransferase)
- tbp-1 (TATA-box-binding protein)
- pzf-1 (Paired zinc finger protein 1)
- mig-5 (Segment polarity protein dishevelled homolog mig-5)
- C47E12.2 (ADP/ATP translocase)
- pelo-1 (Protein pelota homolog)
- com-1 (DNA endonuclease activator Ctp1 C-terminal domain-containing protein)
- jmjd-2 (Lysine-specific demethylase 4)
- vps-39 (CNH domain-containing protein;Vacuolar protein sorting-associated protein 39 homolog)
- trm-1 (tRNA (guanine(26)-N(2))-dimethyltransferase)
- chn-1 (E3 ubiquitin-protein ligase CHIP)
- pole-4 (Transcription factor CBF/NF-Y/archaeal histone domain-containing protein)
- eri-1 (3'-5' exonuclease eri-1)
- F40F8.11 (NADAR domain-containing protein)
- mig-32 (Polycomb group RING finger protein 3 homolog mig-32)
- taf-6.1 (TAF (TBP-associated transcription factor) family;TAF6 C-terminal HEAT repeat domain-containing protein;Transcription initiation factor TFIID subunit 6)
- tiar-1 (Cytotoxic granule-associated RNA binding protein tiar-1;RRM domain-containing protein)
- inx-14 (Innexin-14)
- cyk-4 (Rac GTPase-activating protein 1)
- fem-3 (Sex-determination protein fem-3)
- nfyc-1 (Nuclear transcription factor Y subunit nfyc-1)
- spd-3 (Spindle defective protein 3)
- ztf-3 (C2H2-type domain-containing protein)
- ctf-8 (Ctf8)
- wht-2 (ABC transporter domain-containing protein)
- B0336.13 (Transcription initiation factor IIA small chain homolog)
- nth-1 (Endonuclease III homolog)
- hcp-6 (Condensin-2 complex subunit hcp-6)
- madf-2 (MADF domain-containing protein)
- fic-1 (Protein adenylyltransferase fic-1)
- rbg-3 (Rab-GAP TBC domain-containing protein)
- ssup-72 (RNA polymerase II subunit A C-terminal domain phosphatase ssup-72)
- wbp-11 (WW domain-binding protein wbp-11)
- hmg-5 (HMG box-containing protein 5)
- hpl-2 (Chromobox protein homolog hpl-2)
- gon-4 (GON-4-like protein)
- cyy-1 (Cyclin-Y)
- mys-1 (Histone acetyltransferase Tip60 homolog)
- dnj-18 (J domain-containing protein)
- spn-4 (RRM domain-containing protein)
- mtm-9 (Myotubularin-related protein 9)
- unc-101 (AP-1 complex subunit mu-1-I;MHD domain-containing protein)
- polk-1 (DNA polymerase kappa)
- hpr-9 (Cell cycle checkpoint control protein;Cell cycle checkpoint protein hpr-9)

Gene set: peptidyl-lysine trimethylation (GO:0018023)
